mRNA export from nucleus in response to heat stress
Dictyostelium discoideum, Gene Ontology annotations

The directed movement of mRNA from the nucleus to the cytoplasm during a heat stimulus, a temperature stimulus above the optimal temperature for the organism; in particular, a process that enables an organism withstand exposure to temperatures that would otherwise lethally impair poly(A)+ mRNA-nucleus export.

Identifier: GO:0031990
Synonyms: mRNA export from cell nucleus during heat stress
Parent terms: is a mRNA export from nucleus; is a cellular response to heat; is a response to nitrogen compound
Aspect: biological process
Evidence codes: IBA biological aspect of ancestor

Genes annotated directly (1):
- DDB_G0269502 (hypothetical protein): involved in, IBA
